Organism: Homo sapiens
Source: Gene Ontology annotations
Aspect: biological process
Evidence codes: IEA electronic annotation; ISS sequence or structural similarity

Genes annotated directly (2):
- ARHGEF15 (Rho guanine nucleotide exchange factor 15): involved in, ISS; IEA
- NEUROD2 (neuronal differentiation 2): involved in, ISS; IEA

GO term: negative regulation of synapse maturation
Any process that stops, prevents or reduces the frequency, rate or extent of synapse maturation.
Identifier: GO:2000297
Synonyms: negative regulation of synaptic maturation
Parent terms: is a negative regulation of developmental process; is a regulation of synapse maturation; is a negative regulation of synapse organization
Regulates: negatively regulates synapse maturation
